# riboflavin binding

Organism: Schizosaccharomyces pombe
Source: Gene Ontology annotations
Aspect: molecular function
Evidence codes: IDA direct assay

Binding to riboflavin.

Genes annotated directly (1):
- rib4 (6,7-dimethyl-8-ribityllumazine synthase): enables, IDA PMID:12083520; IDA PMID:15265040

Identifier: GO:1902444
Parent terms: is a anion binding; is a heterocyclic compound binding
